Transcription factor: ZNF281 (zinc finger protein 281)
Species: Homo sapiens
Database: TransmiR v3, ChIP-seq

Level 1: binding at a predicted promoter (214):
hsa-let-7a-1, hsa-let-7d, hsa-let-7f-1, hsa-let-7f-2, hsa-let-7i, hsa-mir-10392, hsa-mir-10393, hsa-mir-10394, hsa-mir-10397, hsa-mir-103a-1, hsa-mir-10400, hsa-mir-10523, hsa-mir-106b, hsa-mir-11401, hsa-mir-1180, hsa-mir-12121, hsa-mir-12128, hsa-mir-12132, hsa-mir-12135, hsa-mir-12136, hsa-mir-1227, hsa-mir-1234, hsa-mir-1252, hsa-mir-1255a, hsa-mir-1278,
hsa-mir-128-1, hsa-mir-1286, hsa-mir-1288, hsa-mir-129-1, hsa-mir-1296, hsa-mir-1301, hsa-mir-1302-10, hsa-mir-1302-3, hsa-mir-130a, hsa-mir-139, hsa-mir-142, hsa-mir-144, hsa-mir-146b, hsa-mir-153-1, hsa-mir-1538, hsa-mir-1910, hsa-mir-1914, hsa-mir-192, hsa-mir-194-2, hsa-mir-195, hsa-mir-196a-1, hsa-mir-1976, hsa-mir-2052, hsa-mir-219a-2, hsa-mir-22,
hsa-mir-23a, hsa-mir-24-2, hsa-mir-2467, hsa-mir-25, hsa-mir-2682, hsa-mir-26a-2, hsa-mir-26b, hsa-mir-27a, hsa-mir-2861, hsa-mir-30b, hsa-mir-30d, hsa-mir-3132, hsa-mir-3135a, hsa-mir-3138, hsa-mir-3171, hsa-mir-3188, hsa-mir-3189, hsa-mir-3190, hsa-mir-3193, hsa-mir-3194, hsa-mir-3198-2, hsa-mir-328, hsa-mir-330, hsa-mir-33b, hsa-mir-34a,
hsa-mir-3529, hsa-mir-3615, hsa-mir-3649, hsa-mir-3651, hsa-mir-3661, hsa-mir-3664, hsa-mir-3679, hsa-mir-3680-2, hsa-mir-3908, hsa-mir-3912, hsa-mir-3913-1, hsa-mir-3913-2, hsa-mir-3936, hsa-mir-3960, hsa-mir-3978, hsa-mir-422a, hsa-mir-4258, hsa-mir-4437, hsa-mir-4440, hsa-mir-4441, hsa-mir-4449, hsa-mir-4496, hsa-mir-4511, hsa-mir-451a, hsa-mir-4530,
hsa-mir-455, hsa-mir-4642, hsa-mir-4647, hsa-mir-4661, hsa-mir-4665, hsa-mir-4672, hsa-mir-4677, hsa-mir-4678, hsa-mir-4681, hsa-mir-4687, hsa-mir-4713, hsa-mir-4726, hsa-mir-4732, hsa-mir-4734, hsa-mir-4736, hsa-mir-4738, hsa-mir-4740, hsa-mir-4747, hsa-mir-4751, hsa-mir-4754, hsa-mir-4758, hsa-mir-4761, hsa-mir-4773-2, hsa-mir-4793, hsa-mir-4796,
hsa-mir-4802, hsa-mir-497, hsa-mir-5088, hsa-mir-5093, hsa-mir-5187, hsa-mir-5194, hsa-mir-548aa-2, hsa-mir-548ao, hsa-mir-548aq, hsa-mir-548o, hsa-mir-549a, hsa-mir-555, hsa-mir-5588, hsa-mir-568, hsa-mir-5690, hsa-mir-5693, hsa-mir-5696, hsa-mir-570, hsa-mir-574, hsa-mir-5787, hsa-mir-606, hsa-mir-607, hsa-mir-6072, hsa-mir-6076, hsa-mir-6129,
hsa-mir-616, hsa-mir-629, hsa-mir-634, hsa-mir-647, hsa-mir-6501, hsa-mir-6504, hsa-mir-6515, hsa-mir-6516, hsa-mir-652, hsa-mir-6529, hsa-mir-661, hsa-mir-6715a, hsa-mir-6715b, hsa-mir-6721, hsa-mir-6728, hsa-mir-6730, hsa-mir-6731, hsa-mir-6741, hsa-mir-6742, hsa-mir-6743, hsa-mir-6745, hsa-mir-6752, hsa-mir-6753, hsa-mir-6754, hsa-mir-6757,
hsa-mir-6775, hsa-mir-6777, hsa-mir-6787, hsa-mir-6789, hsa-mir-6791, hsa-mir-6792, hsa-mir-6797, hsa-mir-6799, hsa-mir-6800, hsa-mir-6806, hsa-mir-6810, hsa-mir-6821, hsa-mir-6823, hsa-mir-6829, hsa-mir-6835, hsa-mir-6843, hsa-mir-6849, hsa-mir-6853, hsa-mir-6859-1, hsa-mir-6859-2, hsa-mir-6871, hsa-mir-6872, hsa-mir-7-3, hsa-mir-7107, hsa-mir-7151,
hsa-mir-7161, hsa-mir-7704, hsa-mir-7844, hsa-mir-7854, hsa-mir-7973-2, hsa-mir-8066, hsa-mir-8075, hsa-mir-8084, hsa-mir-885, hsa-mir-92b, hsa-mir-93, hsa-mir-939, hsa-mir-98, hsa-mir-9898

Level 2: binding at a promoter supported by high-throughput data (146):
- hsa-mir-103a-2
- hsa-mir-105-1
- hsa-mir-105-2
- hsa-mir-1236
- hsa-mir-1244-1
- hsa-mir-1253
- hsa-mir-1254-1
- hsa-mir-1255b-2
- hsa-mir-126
- hsa-mir-1273c
- hsa-mir-1281
- hsa-mir-1285-1
- hsa-mir-1287
- hsa-mir-1302-5
- hsa-mir-1303
- hsa-mir-135b
- hsa-mir-15a
- hsa-mir-15b
- hsa-mir-16-1
- hsa-mir-16-2
- hsa-mir-182
- hsa-mir-183
- hsa-mir-1915
- hsa-mir-28
- hsa-mir-2909
- hsa-mir-30c-1
- hsa-mir-30e
- hsa-mir-3115
- hsa-mir-3116-1
- hsa-mir-3121
- hsa-mir-3128
- hsa-mir-3150a
- hsa-mir-32
- hsa-mir-324
- hsa-mir-326
- hsa-mir-340
- hsa-mir-3607
- hsa-mir-3610
- hsa-mir-3613
- hsa-mir-3652
- hsa-mir-3662
- hsa-mir-3667
- hsa-mir-3680-1
- hsa-mir-375
- hsa-mir-3917
- hsa-mir-424
- hsa-mir-4263
- hsa-mir-4312
- hsa-mir-4422
- hsa-mir-4434
- hsa-mir-4438
- hsa-mir-4444-1
- hsa-mir-4457
- hsa-mir-4459
- hsa-mir-4485
- hsa-mir-4498
- hsa-mir-450a-1
- hsa-mir-450a-2
- hsa-mir-450b
- hsa-mir-4519
- hsa-mir-4523
- hsa-mir-4639
- hsa-mir-4654
- hsa-mir-4657
- hsa-mir-4658
- hsa-mir-4680
- hsa-mir-4701
- hsa-mir-4721
- hsa-mir-4727
- hsa-mir-4733
- hsa-mir-4745
- hsa-mir-4762
- hsa-mir-4769
- hsa-mir-4774
- hsa-mir-4782
- hsa-mir-4784
- hsa-mir-4785
- hsa-mir-4797
- hsa-mir-4804
- hsa-mir-486-1
- hsa-mir-499a
- hsa-mir-5000
- hsa-mir-5001
- hsa-mir-503
- hsa-mir-505
- hsa-mir-542
- hsa-mir-548al
- hsa-mir-548ar
- hsa-mir-548aw
- hsa-mir-548d-1
- hsa-mir-548e
- hsa-mir-548y
- hsa-mir-550a-1
- hsa-mir-556
- hsa-mir-558
- hsa-mir-5585
- hsa-mir-559
- hsa-mir-569
- hsa-mir-5706
- hsa-mir-581
- hsa-mir-586
- hsa-mir-6079
- hsa-mir-608
- hsa-mir-612
- hsa-mir-6132
- hsa-mir-625
- hsa-mir-626
- hsa-mir-648
- hsa-mir-6505
- hsa-mir-6508
- hsa-mir-6512
- hsa-mir-664a
- hsa-mir-6717
- hsa-mir-6734
- hsa-mir-6735
- hsa-mir-6736
- hsa-mir-6737
- hsa-mir-6751
- hsa-mir-6759
- hsa-mir-6771
- hsa-mir-6773
- hsa-mir-6807
- hsa-mir-6813
- hsa-mir-6816
- hsa-mir-6831
- hsa-mir-6832
- hsa-mir-6833
- hsa-mir-6839
- hsa-mir-6846
- hsa-mir-6859-3
- hsa-mir-6866
- hsa-mir-6870
- hsa-mir-6875
- hsa-mir-6878
- hsa-mir-6881
- hsa-mir-6892
- hsa-mir-7-1
- hsa-mir-711
- hsa-mir-761
- hsa-mir-762
- hsa-mir-765
- hsa-mir-767
- hsa-mir-7705
- hsa-mir-8072
- hsa-mir-933
- hsa-mir-96
